Compound: MMP2-IN-3
Species: Homo sapiens
Database: Probes & Drugs

Targets (4):
- MMP2 (matrix metallopeptidase 2): biochemical pActivity 4.44; cellular pActivity 4.51
- MMP3 (matrix metallopeptidase 3): biochemical pActivity 4.33
- MMP8 (matrix metallopeptidase 8): cellular pActivity 4.5
- MMP9 (matrix metallopeptidase 9): biochemical pActivity 4.55; cellular pActivity 4.58
